GO term: superoxide-generating NADPH oxidase activity
Species: Drosophila melanogaster
Database: Gene Ontology annotations
Description: Catalysis of the reaction: NADPH + 2 O2 = H+ + NADP+ + 2 superoxide.
Identifier: GO:0106292
Parent terms: is a superoxide-generating NAD(P)H oxidase activity
Aspect: molecular function
Evidence codes: IMP mutant phenotype; ISS sequence or structural similarity

Genes annotated directly (2):
- Nox (NADPH oxidase): enables, ISS
- Duox (Dual oxidase): enables, IMP PMID:16272120
